# negative regulation of protein kinase C signaling

Organism: Mus musculus
Source: Gene Ontology annotations
Aspect: biological process
Evidence codes: IDA direct assay

Any process that decreases the frequency, rate, or extent of a series of reactions, mediated by the intracellular serine/threonine kinase protein kinase C, which occurs as a result of a single trigger reaction or compound.

Genes annotated directly (1):
- Hspb1 (heat shock protein family B (small) member 1): involved in, IDA PMID:15731106

Identifier: GO:0090038
Parent terms: is a regulation of protein kinase C signaling; is a negative regulation of intracellular signal transduction
Regulates: negatively regulates protein kinase C signaling
